Organism: Caenorhabditis elegans
Source: WormEnrichr library RNAi Phenotypes WormBase 2018
Set type: genes associated with a phenotype

Genes (759):
aars-2 abhd-11.2 acs-1 act-1 acy-1 ada-2 AH9.1 aha-1 algn-11 alh-6 alr-1 ama-1 apb-1 apm-1 aps-1 ari-1.1 ari-1.2 ari-1.3 arp-1 asg-1 ast-1 atf-7 atfs-1 atg-18 athp-3
atl-1 axl-1 B0379.7 baf-1 bar-1 bcl-11 bec-1 bed-3 bir-1 bli-3 blmp-1 bop-1 bub-3 C05C8.7 C06E2.1 C06E4.6 C07F11.2 C10C5.5 C14B1.2 C16A3.6 C16D2.1 C17G10.13 C18A3.3 C27A2.12 C34F6.9
C43E11.9 C44F1.1 C46H11.7 C50D2.1 C53H9.2 cab-1 cbp-1 ccch-1 ccch-2 ccnk-1 cct-1 cct-2 cct-4 cct-5 cdc-14 cdc-42 cdc-48.1 cdc-5L cdgs-1 cdk-1 cdk-9 cebp-2 ced-10 ceh-20 ceh-24
ceh-27 ceh-37 ceh-38 ceh-40 ceh-43 ceh-44 ceh-6 ceh-86 ceh-99 cel-1 cep-1 ces-2 cest-27 cgh-1 chc-1 cit-1.1 cit-1.2 ckr-1 clc-8 cle-1 clec-106 clec-178 clec-65 clpp-1 cnd-1
cnk-1 col-49 col-71 cri-1 cri-2 cri-3 crp-1 cul-1 cwn-1 cwn-2 cwp-4 cyc-1 cyc-2.1 cyl-1 cyp-33C11 cyp-33C3 cyp-33D3 D2030.7 daf-15 daf-16 daf-18 daf-5 daf-7 dbl-1 dbr-1
dcaf-13 dcp-66 die-1 dlc-1 dpy-20 dpy-30 dre-1 drsh-1 dsc-1 dsh-1 dsh-2 duox-2 duxl-1 dve-1 dyn-1 E03H4.8 eat-18 ech-1.1 ech-1.2 eef-1A.1 eef-1A.2 eef-2 efl-1 egl-18 egl-20
egl-43 egl-44 egl-46 egl-8 eif-2Bgamma eif-2gamma eif-3.F eif-4A3 elf-1 elk-2 ell-1 elo-3 elpc-2 elt-1 elt-2 elt-3 elt-4 emg-1 end-3 epc-1 erfa-1 erfa-3 eri-1 eri-7 etr-1
ets-9 exoc-8 eyg-1 F11C7.2 F14B6.4 F16C3.2 F21D5.9 F23B12.7 F25H2.4 F26D2.14 F29B9.11 F31E3.2 F32B5.6 F37B12.3 F40C5.1 F40D4.13 F40G12.2 F43C11.7 F44A2.7 F44D12.8 F44E2.7 F44F1.6 F47B7.2 F49H12.3 F52C6.12
F52C6.3 F54B11.11 F55F8.2 F57B9.3 F58F12.1 F58H7.5 F59B2.8 fah-1 fahd-1 fars-2 fasn-1 fat-6 fat-7 fau-1 fbxb-119 fbxb-41 fkh-6 flh-3 fos-1 frh-1 ftt-2 gars-1 gck-3 gck-4 gei-13
gei-17 gei-4 gld-1 gld-2 gld-3 gldi-1 gldi-8 glp-1 glp-4 gob-1 gpx-1 grld-1 gskl-2 gsp-1 gspd-1 ham-1 ham-3 hbl-1 hel-1 hipr-1 his-11 his-13 his-15 his-17 his-18
his-2 his-22 his-25 his-27 his-31 his-32 his-4 his-40 his-44 his-45 his-48 his-49 his-54 his-55 his-58 his-59 his-6 his-60 his-62 his-63 his-64 his-66 his-73 his-9 hlh-2
hlh-3 hlh-30 hlh-4 hlh-8 hmg-11 hmg-4 hmgr-1 hpo-34 hpo-39 hsf-1 hsp-1 hsp-3 hxk-1 icd-2 ifa-4 ifo-1 imb-3 inpp-1 ins-18 ints-2 ints-4 ints-7 ire-1 jun-1 K01A2.12
K04G7.1 K07A1.10 K07A3.3 K09C4.5 K09H9.8 K10B3.5 K10H10.4 K11D12.12 K12H4.3 K12H6.12 kin-1 kin-19 klf-1 klp-7 kola-3 kqt-1 kvs-1 laat-1 lact-8 lag-1 ldb-1 let-19 let-363 let-391 let-49
let-526 let-607 let-630 let-70 let-711 lev-10 lgg-1 lgg-2 lid-1 lido-11 lin-1 lin-13 lin-17 lin-18 lin-23 lin-26 lin-28 lin-29 lin-35 lin-39 lin-40 lin-44 lin-48 lipl-4 lir-1
lir-2 lit-1 lpd-2 lrp-1 lsy-2 M04C9.4 M117.3 M60.4 madf-4 mat-1 math-33 mbr-1 mcm-3AP mdl-1 mdt-10 mdt-15 mdt-22 mdt-6 mel-46 memi-2 mex-3 mig-6 miz-1 mls-1 mlst-8
mma-1 mog-7 mom-1 mom-2 mom-5 mps-1 mps-2 mps-3 mrpl-2 mrpl-28 mrpl-4 mrps-2 mrps-35 msd-1 msd-3 msd-4 mxl-3 myrf-1 nap-1 natc-1 nath-10 ncbp-1 ndab-2 ndub-11 ndub-2
ndub-8 nduf-5 nduf-7 nduf-9 nfyb-1 nhr-10 nhr-101 nhr-110 nhr-114 nhr-116 nhr-120 nhr-122 nhr-147 nhr-153 nhr-154 nhr-159 nhr-164 nhr-169 nhr-17 nhr-170 nhr-173 nhr-178 nhr-186 nhr-196 nhr-21
nhr-218 nhr-22 nhr-23 nhr-233 nhr-25 nhr-268 nhr-27 nhr-271 nhr-281 nhr-287 nhr-3 nhr-34 nhr-36 nhr-41 nhr-44 nhr-45 nhr-49 nhr-50 nhr-54 nhr-6 nhr-66 nhr-67 nhr-68 nhr-7 nhr-71
nhr-72 nhr-74 nhr-76 nhr-80 nhr-82 nhr-87 nhr-92 nhr-94 nifk-1 nipi-3 nlp-12 noah-2 nol-14 nol-53 npp-10 npp-2 npp-3 npp-6 nsf-1 nsph-1.1 nstp-3 nsy-1 nud-2 nuo-1 nuo-4
nurf-1 oaz-1 odr-7 osm-7 osr-1 pals-11 pan-1 par-1 par-3 par-5 par-6 pas-1 pas-2 pas-4 pas-5 pas-7 pat-9 pax-3 pbrm-1 pbs-2 pbs-4 pdp-1 pept-1 pes-9 pha-4
phat-1 phb-2 pho-1 php-3 pid-2 pie-1 pifk-1B pigs-1 pkc-3 plc-3 plk-1 plp-1 pmk-1 pod-2 pop-1 pos-1 pptr-1 pqm-1 pqn-96 pri-1 pri-2 prp-38 prp-4 prx-5 pry-1
pst-2 ptr-11 pyp-1 R05G6.10 R119.5 R151.8 R53.4 rab-1 rab-5 rack-1 ran-1 rars-1 rbm-22 rbm-26 ref-2 rheb-1 rict-1 ril-2 rmd-1 rnf-113 rod-1 rotr-1 rpb-2 rpb-8 rpc-1
rpc-25 rpl-10a rpl-10L rpl-13 rpl-14 rpl-17 rpl-18 rpl-19 rpl-22 rpl-23 rpl-23A.1 rpl-26 rpl-3 rpl-30 rpl-31 rpl-35 rpl-35A rpl-36 rpl-36A rpl-5 rpl-6 rpn-1 rpn-2 rpn-3 rpn-7
rps-11 rps-14 rps-17 rps-18 rps-2 rps-26 rps-27 rps-29 rps-3A rps-7 rps-8 rrsr-1 rsks-1 rsp-2 ruvb-1 sams-1 sams-5 sbp-1 sca-1 scpl-4 sec-23 sec-24.1 sec-6 sek-1 sem-2
sem-4 set-16 sex-1 sft-4 sgk-1 siah-1 sir-2.1 skn-1 sknr-1 skr-1 skr-2 sld-5 sly-1 sma-9 smk-1 sna-2 sna-3 snap-1 snfc-5 snr-1 snr-2 snr-6 snrp-200 somi-1 sox-3
spd-5 spg-7 spsp-1 sptf-3 sptl-1 srd-42 sre-11 srh-231 sri-15 ssp-10 ssp-11 ssp-16 ssp-19 ssp-9 sta-2 sto-2 subs-4 suf-1 swsn-1 swsn-3 swsn-9 syf-1 sys-1 syx-18 syx-5
T02H6.1 T04G9.4 T07D4.2 T08B1.1 T08E11.1 T09D3.3 T10C6.7 T10E9.6 T15B7.1 T22H9.1 T25B9.9 T26A8.4 T26G10.1 T27A3.5 taf-1 taf-10 taf-4 taf-9 tag-267 tag-353 tag-68 tald-1 tbc-1 tbx-2 tbx-33
tbx-36 thoc-2 tif-1A tin-44 tir-1 tlf-1 tlk-1 tmyb-1 tnc-2 tomm-40 tpa-1 tra-1 tra-4 trak-1 trr-1 tub-2 uaf-2 ubc-13 ubl-5 unc-116 unc-53 unc-62 unc-87 utp-11 utx-1
vab-10 vab-3 vep-1 vha-1 vha-14 vha-2 vha-4 vhl-1 vhp-1 vps-34 vtip-1 W02B12.12 W06E11.1 W09C5.1 W09D6.5 wago-1 wago-5 wdr-12 wdr-46 wnk-1 wrm-1 xbp-1 xol-1 xpo-2 Y106G6E.1
Y116F11B.14 Y37E11AM.3 Y37E11AM.4 Y39B6A.42 Y48B6A.13 Y48G1C.13 Y48G8AL.15 Y52B11A.10 Y53G8AR.9 Y54E10A.10 Y57A10A.27 Y65B4A.2 Y65B4BL.6 Y69E1A.5 Y69H2.1 Y71F9AL.12 Y82E9BR.10 ykt-6 ZC262.7 zfr-1 zip-2 zip-6 zip-7 ZK1127.4 ZK1127.5
ZK218.7 ZK355.2 ZK418.5 ZK673.4 znf-207 ztf-13 ztf-20 ztf-31 zyg-1

Gene list: transgene expression reduced WBPhenotype:0001278
